Ddx1 (DEAD box helicase 1)
Mus musculus, ChIP-Atlas target genes

Method: ChIP-seq peaks within 1 kb of the transcription start site, averaged over public experiments; at most 1,000 genes are listed

Genes ranked by mean peak score (9):
Sp2 Ung Gm51573 Zfp143 Get4 Sharpin Maf1 Taf5 Spata31e2
